GO term: tumor necrosis factor binding
Species: Mus musculus
Database: Gene Ontology annotations
Description: Binding to tumor necrosis factor, a proinflammatory cytokine produced by monocytes and macrophages.
Identifier: GO:0043120
Parent terms: is a cytokine binding
Aspect: molecular function
Evidence codes: IBA biological aspect of ancestor; IEA electronic annotation; ISO sequence orthology

Genes annotated directly (3):
- Tnfrsf1a (tumor necrosis factor receptor superfamily, member 1a): enables, IBA; ISO; IEA
- Tnfrsf1b (tumor necrosis factor receptor superfamily, member 1b): enables, IBA; IEA; ISO
- Tmc8 (transmembrane channel-like gene family 8): enables, ISO

Genes annotated directly: enables, IEA; ISO (4):
A2m, Traf2, Adam17, Mmp8
